Organism: Bos taurus
Source: Gene Ontology annotations
Aspect: biological process
Evidence codes: IEA electronic annotation

Genes annotated directly (1):
- YTHDF3 (YTH N6-methyladenosine RNA binding protein F3): involved in, IEA

Further genes annotated to more specific terms (8):
ACVR1B, ACVR1C, AGO2, C1QBP, GJA1, NODAL, SYDE1, TIMP1

GO term: regulation of trophoblast cell migration
Any process that modulates the frequency, rate or extent of trophoblast cell migration.
Identifier: GO:1901163
Parent terms: is a regulation of cell migration
Regulates: regulates trophoblast cell migration
Child terms with annotated genes: negative regulation of trophoblast cell migration (4); positive regulation of trophoblast cell migration (4)
